# PMC2782488__F1

Organism: Homo sapiens
Source: Harmonizome dataset PFOCR Pathway Figure Associations 2024
Set type: pathway
Association: protein-pathway associations extracted from figures in published literature
Measurement: association by literature curation

Cytokine signaling modules in inflammatory responses. (Pathway Figure Optical Character Recognition, )

Genes (9):
STAT3, IL23R, RORC, SOCS3, SOCS1, RORA, IL7R, IL21R, FOXP3

Study: PMC2782488
Link: https://pfocr.wikipathways.org/figures/PMC2782488__F1.html
